Organism: Homo sapiens
Source: Harmonizome dataset PFOCR Pathway Figure Associations 2023
Set type: pathway

Genes (9):
- GNE (glucosamine (UDP-N-acetyl)-2-epimerase/N-acetylmannosamine kinase)
- FCSK (fucose kinase)
- GALK2 (galactokinase 2)
- RENBP (renin binding protein)
- OGT (O-linked N-acetylglucosamine (GlcNAc) transferase)
- FPGT (fucose-1-phosphate guanylyltransferase)
- DPAGT1 (dolichyl-phosphate N-acetylglucosaminephosphotransferase 1)
- UAP1 (UDP-N-acetylglucosamine pyrophosphorylase 1)
- GALE (UDP-galactose-4-epimerase)

Gene list: PMC2770326__F6
Selective pathway utilization of analogs is ensured by the nonpermissivity of enzymes at critical junctures (Pathway Figure Optical Character Recognition, )
Study: PMC2770326
Link: https://pfocr.wikipathways.org/figures/PMC2770326__F6.html
